Set: kidney benign neoplasm
Species: Homo sapiens
Database: Harmonizome dataset DISEASES Text-mining Gene-Disease Association Evidence Scores
Set type: disease
Association: gene-disease associations from automated text-mining of biomedical literature
Measurement: association by text-mining

Genes (159):
TSC2, KRT7, AMACR, CDH16, S100A1, ROS1, FLCN, PAX2, CLDN8, PAX8, DICER1, MTOR, TSC1, TFE3, PRCC, CACNG7, SYNGR3, PVALB, DLG2, MAF, PGR, RHEB, FXYD2, MLANA, KIT,
WT1, RPS6KB1, PLAAT3, RNF115, AQP6, CD82, CLDN7, PIN4, BAG2, UPK3A, KANK1, ANKRD2, KLK3, ESR1, RHCG, SS18, ACP3, KRT20, NFYA, KITLG, KRT5, BNIP3L, SPART, SLC49A4, CRNN,
ABL2, FH, KRT8, SHD, EGLN2, DFFB, OGG1, NPHP4, EN2, CAV1, NKX6-2, CHST14, CDH1, FXYD1, CTSH, VEGFD, CD63, CD34, SLC3A2, PTK7, FUT4, TFEB, MYOG, CALB1, ZNF77,
GZMM, PDGFRB, SRMS, HCK, CA9, MATK, ENPEP, CA2, DEFB1, NCAM1, LAP3, FOLH1, MUC1, WIPF2, LYZ, PROX1, CALB2, CD2AP, CDH2, CNR1, ZMPSTE24, FBP1, PITX1, CALD1, PKM,
PGM1, TP53, NR5A1, CILK1, PDGFRA, ENO2, TFAM, MET, CD24, LATS1, MYOD1, PGRMC1, SDF4, B3GAT1, FSCN1, NKX2-1, TYR, RNASEH2A, HAVCR1, YY1, KRT19, CD68, RHCE, LYVE1, HBA1,
WNT5A, FLI1, GATA3, MIB1, NF1, F8, MEN1, HBA2, MAGEA3, AR, CDX2, DDC, SCN10A, IGF2, SLC26A4, RHD, SDHB, JAK3, PMEL, ACE2, AQP2, MME, CSF1R, LCK, FYN,
MB, VIM, CTSK, EPOR, DDIT3, ALK, PKD1, ERBB4, MMP12
